# fucosyltransferase activity

Organism: Homo sapiens
Source: Harmonizome dataset GO Molecular Function Annotations 2023
Set type: molecular function
Association: gene-molecular function associations from curated gene annotations
Measurement: association by literature curation

Catalysis of the transfer of a fucosyl group to an acceptor molecule, typically another carbohydrate or a lipid. (Gene Ontology, GO_0008417)

Genes (12):
FUT3 FUT6 POFUT1 FUT5 FUT4 POFUT4 FUT7 FUT1 FUT8 FUT2 FUT9 POFUT3

Link: http://amigo.geneontology.org/amigo/term/GO:0008417
